GO term: oxidoreductase activity, acting on NAD(P)H as acceptor
Species: Candida parapsilosis CDC317
Database: Gene Ontology annotations
Description: Catalysis of an oxidation-reduction (redox) reaction in which NADH or NADPH acts as a hydrogen or electron donor and reduces NAD+ or NADP.
Identifier: GO:0016652
Parent terms: is a oxidoreductase activity, acting on NAD(P)H
Aspect: molecular function
Evidence codes: IEA electronic annotation

Genes annotated directly (2):
- CPR-C1: enables, IEA
- CPR-C2: enables, IEA
